Signature: Esophagus_Fukuda04_28genes
Species: Homo sapiens
Database: GeneSigDB
Description: Table 4. Downregulated genes in radioresistant sublines in comparison to parent cell lines Representative functions of the genes as previously reported  accession number  gene name  and fold change of each radioresistant subline compared to their parent cell line are shown. Only the genes that showed more than two-fold change in at least three of the four radioresistant sublines are sorted by cDNA microarray data.
Tissue: Esophagus
Study organism: Human
Platform: Custom cDNA Array
Source paper: PMID 15365572, Table41

Genes (25):
- CDH3 (cadherin 3)
- CYTIP (cytohesin 1 interacting protein)
- CHI3L2 (chitinase 3 like 2)
- NSD2 (nuclear receptor binding SET domain protein 2)
- KRT13 (keratin 13)
- ZMYND8 (zinc finger MYND-type containing 8)
- KMT2C (lysine methyltransferase 2C)
- TFB1M (transcription factor B1, mitochondrial)
- GPD1 (glycerol-3-phosphate dehydrogenase 1)
- FRZB (frizzled related protein)
- CBLN1 (cerebellin 1 precursor)
- NPR1 (natriuretic peptide receptor 1)
- CTSE (cathepsin E)
- CCNA2 (cyclin A2)
- SULT1E1 (sulfotransferase family 1E member 1)
- RAB2A (RAB2A, member RAS oncogene family)
- STAT4 (signal transducer and activator of transcription 4)
- CDK6 (cyclin dependent kinase 6)
- MAPK3 (mitogen-activated protein kinase 3)
- CLIC2 (CLIC family member 2)
- PCDH9 (protocadherin 9)
- APOB (apolipoprotein B)
- CDH1 (cadherin 1)
- BCL7A (BAF chromatin remodeling complex subunit BCL7A)
- LEFTY2 (left-right determination factor 2)
